MYNN (myoneurin) (part 1 of 2)
Homo sapiens, GTRD 20.06

Method: at least one ChIP-seq meta-cluster of the factor in the promoter, -1000 to +100 bp from the transcription start site

Bound genes (4468):
AAGAB, AANAT, AARS2, ABAT, ABCA15P, ABCA17P, ABCA3, ABCB10, ABCB6, ABCB9, ABCC3, ABCC5, ABCF3, ABHD12, ABHD16A, ABHD18, ABHD2, ABHD8, ABLIM2, ABR, ABRAXAS2, ABT1, AC002310.2, AC002310.4, AC002470.1,
AC003991.1, AC004069.1, AC004702.1, AC004771.3, AC004803.1, AC005342.1, AC005486.1, AC005597.1, AC005696.1, AC005696.2, AC005726.1, AC005789.1, AC005828.3, AC005920.1, AC005920.3, AC006435.1, AC006449.6, AC006460.1, AC006504.7, AC007527.1, AC007601.2, AC007663.3, AC007881.3, AC008280.3, AC008572.1,
AC008667.1, AC008686.1, AC008738.1, AC008875.1, AC009126.1, AC009133.4, AC009570.1, AC009720.1, AC010198.1, AC010205.1, AC010319.5, AC010327.5, AC010333.3, AC010504.1, AC010761.2, AC010761.5, AC010761.6, AC011445.2, AC011466.1, AC011468.5, AC011815.1, AC012615.1, AC013472.3, AC013549.3, AC013565.3,
AC013726.1, AC015563.2, AC015795.1, AC015813.1, AC015871.4, AC015911.2, AC015967.1, AC016588.1, AC016700.3, AC018755.4, AC018761.2, AC019254.1, AC019349.1, AC020558.1, AC022098.4, AC022146.2, AC022400.4, AC022467.1, AC022784.3, AC023347.1, AC025048.1, AC025287.2, AC025857.2, AC026803.2, AC027279.2,
AC034102.6, AC034198.2, AC044849.1, AC048341.2, AC051619.6, AC051619.7, AC051649.1, AC064807.3, AC064836.3, AC068205.2, AC068724.1, AC069209.1, AC069213.1, AC073263.2, AC073389.1, AC073957.1, AC074212.1, AC074286.1, AC078846.1, AC078850.2, AC078909.1, AC079305.1, AC079313.2, AC082651.4, AC083843.2,
AC084018.1, AC084864.1, AC087393.2, AC087521.1, AC087521.3, AC091045.1, AC091271.1, AC091564.2, AC091564.6, AC092067.1, AC092069.1, AC092800.1, AC092944.1, AC093249.2, AC093512.1, AC096920.1, AC097372.1, AC097641.2, AC098934.4, AC099329.1, AC099508.1, AC099524.1, AC100810.3, AC100830.2, AC103591.3,
AC103702.1, AC104506.1, AC104532.2, AC104534.1, AC105415.1, AC106028.2, AC108134.2, AC111182.1, AC112721.2, AC113398.2, AC114489.1, AC114730.1, AC117500.3, AC118553.1, AC123595.2, AC124276.1, AC125611.3, AC126175.2, AC133550.2, AC133550.3, AC133552.5, AC133919.2, AC135178.4, AC136475.3, AC137590.1,
AC137590.2, AC137630.3, AC139530.1, AC142472.1, AC145124.1, AC145285.2, AC145285.3, AC211476.2, AC233992.1, AC233992.3, AC243585.2, AC245014.3, AC254633.1, ACACA, ACACB, ACBD4, ACCS, ACE, ACIN1, ACKR1, ACLY, ACOT7, ACOX3, ACP5, ACRBP,
ACSF3, ACSL6, ACSS2, ACTB, ACY1, ADAM10, ADAM15, ADAMTSL5, ADAP2, ADAT1, ADAT2, ADCY6, ADCY7, ADD1, ADD3, ADGRD1, ADGRE5, ADGRF3, ADGRG1, ADIPOR1, ADISSP, ADNP, ADPGK, ADPRH, ADRM1,
ADSS1, AEBP2, AEN, AF038458.2, AF127936.1, AF213884.3, AF241728.1, AFF4, AFF4-DT, AFG1L, AFG2B, AFMID, AGAP3, AGBL3, AGBL5, AGBL5-AS1, AGER, AGK, AGK-DT, AGO3, AGPAT1, AGPAT4, AGPAT5, AHCYL1, AHSA1,
AHSP, AIDA, AIFM2, AIMP2, AIRIM, AJUBA, AK1, AK4, AK7, AKAP1, AKAP1-DT, AKAP11, AKAP19, AKAP8, AKAP8L, AKAP9, AKNA, AKNAD1, AKR1B1, AKR7A2, AKT1S1, AL008721.2, AL022724.2, AL023806.1, AL031432.3,
AL031665.2, AL031705.1, AL034428.1, AL034548.1, AL049648.1, AL049796.1, AL133520.1, AL137027.1, AL137798.1, AL137802.2, AL137856.1, AL138762.1, AL139120.1, AL139286.2, AL160408.2, AL161421.1, AL161937.1, AL162171.1, AL162394.1, AL353708.1, AL353708.3, AL354726.1, AL354919.2, AL355001.2, AL355075.3,
AL355297.3, AL356441.1, AL356488.2, AL358781.1, AL358933.1, AL359195.1, AL359636.1, AL359710.1, AL365181.3, AL390816.2, AL392046.1, AL392086.1, AL445248.1, AL445490.1, AL449266.1, AL499627.1, AL512791.1, AL513320.1, AL583722.1, AL590302.1, AL590438.1, AL596087.3, AL645608.1, AL645608.2, AL645608.8,
ALAD, ALCAM, ALDH1A2, ALDH2, ALDH3B1, ALDH6A1, ALDOA, ALG5, ALKBH3-AS1, ALKBH4, ALKBH5, ALKBH7, ALOX12B, ALOX15, ALYREF, AMACR, AMDHD2, AMOTL1, AMPD3, ANAPC11, ANAPC2, ANAPC5, ANGEL1, ANK1, ANKHD1,
ANKRD11, ANKRD12, ANKRD13A, ANKRD13D, ANKRD24, ANKRD36, ANKRD40, ANKS3, ANKS6, ANO10, ANO3, ANO8, ANP32E, ANPEP, ANTXR2, ANXA11, ANXA2R, AP000255.1, AP000547.3, AP000769.2, AP000944.1, AP001062.3, AP001160.3, AP001178.1, AP001267.4,
AP001269.4, AP001271.1, AP001330.4, AP001432.1, AP001437.1, AP001469.3, AP001628.1, AP001893.3, AP001970.1, AP002807.1, AP003068.1, AP003498.1, AP004609.1, AP004609.3, AP005329.3, AP1B1, AP1M1, AP1S1, AP2A2, AP2B1, AP2S1, AP3B1, AP3S2, AP4B1, AP4E1,
AP4M1, APBA1, APBB2, APLP1, APOBEC3B, APOBEC3C, APOBEC3D, APOBR, APOL3, APOLD1, APOO, APP, APTX, AQP10, AQP7, AQP8, AQR, ARAP3, ARF3, ARF4, ARF5, ARFGEF1, ARFGEF1-DT, ARFIP1, ARG2,
ARHGAP1, ARHGAP18, ARHGAP25, ARHGAP27P1-BPTFP1-KPNA2P3, ARHGAP28, ARHGAP4, ARHGAP6, ARHGDIG, ARHGEF1, ARHGEF11, ARHGEF12, ARHGEF2, ARHGEF2-AS2, ARHGEF28, ARHGEF39, ARHGEF40, ARHGEF6, ARHGEF7, ARID1A, ARID2, ARID5B, ARK2N, ARL13B, ARL15, ARL3,
ARL4A, ARL6IP4, ARNT, ARRB1, ARRDC1, ARRDC3, ARSG, ART4, ARTN, ASCC1, ASF1A, ASH2L, ASIC4, ASL, ATAD3A, ATF1, ATF5, ATF7IP2, ATG13, ATG16L1, ATG4D, ATIC, ATL1, ATL2, ATM,
ATMIN, ATN1, ATP11C, ATP13A4, ATP1B1, ATP23, ATP2A2, ATP2A3, ATP2B4, ATP2C1, ATP5MF, ATP5MF-PTCD1, ATP5MJ, ATP5PF, ATP6V0A1, ATP6V0D1-DT, ATP7A, ATP7B, ATP8B1-AS1, ATP8B2, ATPAF1, ATR, ATXN2L, AUP1, AURKAIP1,
AVPI1, AXDND1, B3GALT4, B3GALT9, B3GAT3, B4GALT3, B4GALT7, B9D1, B9D2, BACH2, BAG2, BAHCC1, BAIAP2, BANF1, BARX2, BATF2, BAZ1A-AS1, BAZ2A, BAZ2B, BBIP1, BBS12, BBS4, BCAN-AS2, BCAR3, BCAT1,
BCAT2, BCDIN3D-AS1, BCKDK, BCL2L12, BCL2L13, BCL6, BCL7A, BCL7B, BCL9L, BCOR, BCORL1, BEND3, BEND6, BFSP2-AS1, BHLHE40, BHLHE40-AS1, BICDL1, BICRA, BIN1, BIRC3, BIRC5, BKGD, BLOC1S5, BLOC1S5-TXNDC5, BLTP3B,
BLTP3B-DT, BLVRB, BMF, BMI1, BMP7, BMP8B, BMS1, BMS1P4, BMS1P4-AGAP5, BNC2, BNIP1, BOLA3, BOLA3-DT, BPHL, BPTF, BRF2, BRIX1, BRMS1, BROX, BRPF3, BRWD1, BSCL2, BSDC1, BSG, BTAF1,
BTBD1, BTBD3, BTNL12P, BUD23, BYSL, C10orf67, C10orf67-AS1, C11orf21, C11orf24, C11orf68, C12orf57, C12orf76, C14orf93, C16orf95, C17orf75, C19orf33, C19orf53, C1orf105, C1orf159, C1orf216, C1QL4, C1QTNF1, C1RL, C21orf58, C2CD3,
C2CD5, C3, C3orf18, C3orf86P, C5AR1, C6orf118, C6orf47, C7orf25, C8orf44, C8orf49, C8orf74, C8orf76, C9, CA1, CA11, CA13, CA2, CA5B, CA8, CAB39, CABIN1, CACNA2D4, CACUL1, CAD, CADM4,
CALB1, CALCB, CALM1, CALM2, CALR, CAMK1D, CAMLG, CAMTA2, CAND1, CAPN2, CAPN7, CAPRIN2, CARD10, CARD19, CARD8, CARHSP1, CARHSP1-DT, CARMIL2, CARS2, CASC11, CASC3, CASP9, CASS4, CAST, CASTOR1,
CAT, CATSPER1, CATSPERB, CATSPERG, CBFA2T3, CBLN3, CBX4, CBX5, CBY1, CCAR2, CCDC107, CCDC110, CCDC12, CCDC121, CCDC124, CCDC13, CCDC134, CCDC137P1, CCDC144CP, CCDC159, CCDC162P, CCDC169, CCDC169-SOHLH2, CCDC181, CCDC184,
CCDC191, CCDC194, CCDC24, CCDC28A, CCDC28A-AS1, CCDC30, CCDC34, CCDC43, CCDC57, CCDC59, CCDC6, CCDC69, CCDC77, CCDC8, CCDC85A, CCDC88A, CCDC88B, CCDC97, CCDC9B, CCN1, CCNA1, CCNA2, CCNC, CCND3, CCNDBP1,
CCNG1, CCNG2, CCNJL, CCNL1, CCP110, CCR5AS, CCRL2, CCSER2, CD151, CD22, CD226, CD274, CD300A, CD55, CD59, CD6, CD63, CD63-AS1, CD68, CD8A, CDC14A, CDC42, CDC42EP4, CDC42SE1, CDC73,
CDCA2, CDH23, CDH24, CDH4-AS2, CDK10, CDK11B, CDK12, CDK16, CDK17, CDK19, CDK4, CDK5RAP1, CDK5RAP2, CDK5RAP3, CDK6, CDK6-AS1, CDK8, CDK9, CDKL1, CDKL3, CDKN2C, CDKN2D, CDYL, CELF3, CELF6,
CENPA, CENPK, CENPP, CENPU, CEP104, CEP112, CEP120, CEP128, CEP135, CEP162, CEP350, CEP41, CEP95, CEP97, CERS5, CETN2, CFAP141, CFAP144, CFAP161, CFAP20, CFAP210, CFAP251, CFAP276, CFAP298, CFAP298-TCP10L,
CFAP54, CFAP57, CFAP69, CFAP73, CFAP74, CFAP90, CGRRF1, CHAC1, CHAMP1, CHCHD1, CHCHD10, CHCHD2, CHCHD2P1, CHD1, CHD1L, CHD2, CHD8, CHD9, CHGA, CHILL1, CHKB, CHLSN, CHML, CHMP2A, CHPF2,
CHPT1, CHRNA7, CHST15, CHURC1, CHURC1-FNTB, CIC, CILP, CIMIP1, CIPC, CISH, CIT, CITED2, CIZ1, CKAP5, CKB, CLASP1, CLASP2, CLCC1, CLCN3, CLDN12, CLDN6, CLEC16A, CLEC4OP, CLIC2, CLIC3,
CLIC4, CLIP1, CLK3, CLN3, CLP1, CLPX, CLSPN, CLSTN1, CLSTN3, CLTB, CLTC, CLTCL1, CLU, CLUH, CLUL1, CMIP, CMPK2, CMTR1, CNGB1, CNIH2, CNIH4, CNKSR3, CNN1, CNN2, CNNM4,
CNOT10, CNOT12, CNOT8, CNP, CNTN2, COA6, COA6-AS1, COASY, COG1, COG2, COG5, COIL, COL16A1, COL27A1, COL4A2, COL6A4P1, COL7A1, COL8A1, COL9A2, COMMD1, COMMD2, COMMD3, COMMD4, COMMD6, COMTD1,
COPS3, COPS5, COPS7B, COPZ1, COQ4, COQ8B, CORO2A, COX11, COX16, COX5A, COXFA4L2, COXFA4L3, CPAMD8, CPEB3, CPEB4, CPED1, CPLX3, CPOX, CPQ, CPSF1, CPSF6, CR559946.1, CRACDL, CRBN, CREBRF,
CRELD1, CREM, CRIP2, CRKL, CRLF3, CRLS1, CRTC3, CRYM, CS, CSAD, CSF1R, CSGALNACT1, CSGALNACT1-AS1, CSMD3, CSPP1, CSRNP2, CSTF2, CSTPP1, CT47C1, CTDSPL, CTDSPL2, CTH, CTNNA1, CTNNAL1, CTNNB1,
CTNNBL1, CTNND1, CTSA, CTSB, CTSD, CTSE, CTTN, CTTNBP2, CTXN1, CUEDC1, CUL4A, CUL7, CXCL2, CXXC5, CYB5B, CYB5R3, CYBRD1, CYCS, CYGB, CYLD, CYLD-AS1, CYP2R1, CYP2W1, CYP3A5, CYP4F3,
CYP4V2, CYP51A1, CYP51A1-AS1, CYREN, CYRIB, CYTH2, CYTH4, DAAM1, DAB2, DACT1, DALRD3, DAPK1, DAZAP1, DBF4B, DBP, DCAF13, DCAF17, DCAF5, DCAF6, DCAKD, DCDC2B, DCLRE1B, DCN, DCP1A, DCP1B,
DCTN2, DCTPP1, DCUN1D2, DDAH2, DDB2, DDIAS, DDX11L5, DDX39A, DDX39B, DDX3X, DDX42, DDX51, DDX59-AS1, DDX6, DEDD, DEF6, DENND3, DENND4B, DENND6B, DEPDC1-AS1, DEPDC1B, DEPDC5, DEPP1, DERL3, DESI1,
DET1, DFFB, DGAT1, DGCR6L, DGCR8, DGKD, DGKG, DGKH, DGKZ, DHDDS, DHRS12, DHRS4, DHRS4-AS1, DHTKD1, DHX16, DHX32, DHX57, DIAPH1, DIPK2A, DIRC3, DISC1, DISP2, DIXDC1, DLG4, DLL3,
DLL4, DLST, DMAP1, DMTN, DMWD, DMXL2, DNAAF1, DNAAF10, DNAAF5, DNAH14, DNAH6, DNAH7, DNAI4, DNAJA4, DNAJB12, DNAJB13, DNAJB14, DNAJB2, DNAJB4, DNAJB5, DNAJB8, DNAJB9, DNAJC1, DNAJC10, DNAJC11,
DNAJC16, DNAJC2, DNAJC25, DNAJC25-GNG10, DNAJC30, DNAJC6, DNAJC7, DNAJC9-AS1, DNASE1, DNASE2, DNHD1, DNM1, DNMT1, DNPH1, DOCK11, DOCK2, DOCK6, DONSON, DOP1A, DPF1, DPP3, DPP9, DPY19L2, DPY19L4, DPY30,
DPYSL2, DRAP1, DRC1, DRC10, DRC2, DRC3, DRC7, DRC8, DRC9, DRG2, DSC2, DSCR9, DST, DSTYK, DTWD1, DTX4, DTYMK, DUS1L, DUS2, DUSP10, DUSP13B, DUSP14, DUSP18, DUSP28, DVL1,
DVL2, DXO, DYNC2H1, DYNC2I1, DYNC2I2, DYNLL1, DYNLT1, DYRK1A, DYRK4, E2F3, E2F4, E2F5, E2F6, EARS2, EBAG9, EBNA1BP2, ECH1, ECI1-AS1, ECM1, EEF1A1, EEF1A1P23, EEF2K, EEPD1, EFCAB10, EFCAB14-AS1,
EFCAB6, EFCAB6-DT, EFCAB7, EFHC1, EFL1, EFNA3, EFNA4, EFNA4-EFNA3, EGFL7, EGLN2, EGR1, EHBP1L1, EHD1, EHD2, EHD4, EI24, EIF1, EIF1AD, EIF2B2, EIF2B4, EIF2D, EIF2S3, EIF3F, EIF3G, EIF3J,
EIF3J-DT, EIF4E2, EIF4E3, EIF4ENIF1, ELAPOR1, ELF1, ELK4, ELL, ELL3, ELMO1, ELMO2, ELMOD3, ELN, ELOVL6, ELP6, EMC3, EMC9, EMD, EME2, EML2, EML6, EMP1, ENAH, ENAM, ENGASE,
ENKD1, ENKUR, ENO4, ENOPH1, ENOX2, ENPP3, ENSG00000004866, ENSG00000105889, ENSG00000119812, ENSG00000124224, ENSG00000137843, ENSG00000141858, ENSG00000142539, ENSG00000149557, ENSG00000154874, ENSG00000156273, ENSG00000158169, ENSG00000159216, ENSG00000163156, ENSG00000167807, ENSG00000169093, ENSG00000173366, ENSG00000176700, ENSG00000176933, ENSG00000177418,
ENSG00000179101, ENSG00000181222, ENSG00000182057, ENSG00000184414, ENSG00000185168, ENSG00000186369, ENSG00000188002, ENSG00000196096, ENSG00000196605, ENSG00000197943, ENSG00000198106, ENSG00000198211, ENSG00000198948, ENSG00000202360, ENSG00000203321, ENSG00000203709, ENSG00000204709, ENSG00000205424, ENSG00000206120, ENSG00000206145, ENSG00000206417, ENSG00000206828, ENSG00000213160, ENSG00000213204, ENSG00000214347,
ENSG00000214999, ENSG00000215154, ENSG00000215838, ENSG00000215878, ENSG00000217801, ENSG00000218502, ENSG00000218672, ENSG00000220871, ENSG00000223635, ENSG00000223768, ENSG00000223799, ENSG00000224086, ENSG00000224157, ENSG00000224311, ENSG00000224441, ENSG00000224467, ENSG00000224620, ENSG00000224786, ENSG00000224888, ENSG00000225173, ENSG00000225398, ENSG00000225506, ENSG00000225760, ENSG00000225808, ENSG00000225969,
ENSG00000226212, ENSG00000226314, ENSG00000226435, ENSG00000226510, ENSG00000226747, ENSG00000227036, ENSG00000227398, ENSG00000227803, ENSG00000228201, ENSG00000228242, ENSG00000228274, ENSG00000228288, ENSG00000228323, ENSG00000228432, ENSG00000228616, ENSG00000228624, ENSG00000228791, ENSG00000229017, ENSG00000229140, ENSG00000229345, ENSG00000229388, ENSG00000229498, ENSG00000229766, ENSG00000229931, ENSG00000230021,
ENSG00000230185, ENSG00000230385, ENSG00000230428, ENSG00000230530, ENSG00000230658, ENSG00000230955, ENSG00000231160, ENSG00000231170, ENSG00000231207, ENSG00000231234, ENSG00000231417, ENSG00000231471, ENSG00000231513, ENSG00000231584, ENSG00000231715, ENSG00000231747, ENSG00000231856, ENSG00000232104, ENSG00000232220, ENSG00000232298, ENSG00000232504, ENSG00000232725, ENSG00000233098, ENSG00000233108, ENSG00000233236,
ENSG00000233396, ENSG00000233730, ENSG00000233825, ENSG00000233937, ENSG00000234142, ENSG00000234233, ENSG00000234393, ENSG00000235021, ENSG00000235035, ENSG00000235042, ENSG00000235084, ENSG00000235237, ENSG00000235354, ENSG00000235910, ENSG00000235944, ENSG00000236216, ENSG00000236677, ENSG00000236790, ENSG00000237301, ENSG00000237643, ENSG00000237945, ENSG00000237947, ENSG00000238123, ENSG00000238166, ENSG00000238279,
ENSG00000239969, ENSG00000241146, ENSG00000242073, ENSG00000242308, ENSG00000242660, ENSG00000243193, ENSG00000244619, ENSG00000245750, ENSG00000245958, ENSG00000245970, ENSG00000247317, ENSG00000248503, ENSG00000248884, ENSG00000249112, ENSG00000249240, ENSG00000249345, ENSG00000249406, ENSG00000249590, ENSG00000250061, ENSG00000250629, ENSG00000250979, ENSG00000251151, ENSG00000251445, ENSG00000251537, ENSG00000253549,
ENSG00000253819, ENSG00000253981, ENSG00000254363, ENSG00000254678, ENSG00000254680, ENSG00000254732, ENSG00000254779, ENSG00000254860, ENSG00000254929, ENSG00000254979, ENSG00000255054, ENSG00000255169, ENSG00000255198, ENSG00000255254, ENSG00000255318, ENSG00000255439, ENSG00000255469, ENSG00000255513, ENSG00000255517, ENSG00000255568, ENSG00000255921, ENSG00000255949, ENSG00000255992, ENSG00000256377, ENSG00000256837,
ENSG00000256861, ENSG00000257135, ENSG00000257221, ENSG00000258017, ENSG00000258086, ENSG00000258325, ENSG00000258380, ENSG00000258404, ENSG00000258457, ENSG00000258620, ENSG00000258665, ENSG00000258752, ENSG00000259132, ENSG00000259164, ENSG00000259404, ENSG00000259522, ENSG00000259595, ENSG00000259609, ENSG00000259642, ENSG00000259709, ENSG00000259943, ENSG00000260018, ENSG00000260213, ENSG00000260430, ENSG00000260493,
ENSG00000260498, ENSG00000260729, ENSG00000260806, ENSG00000260899, ENSG00000260927, ENSG00000261002, ENSG00000261029, ENSG00000261067, ENSG00000261071, ENSG00000261348, ENSG00000261487, ENSG00000261553, ENSG00000261604, ENSG00000262001, ENSG00000262660, ENSG00000262870, ENSG00000262879, ENSG00000263370, ENSG00000263585, ENSG00000263917, ENSG00000263934, ENSG00000263963, ENSG00000264176, ENSG00000265451, ENSG00000266575,
ENSG00000266929, ENSG00000267036, ENSG00000267140, ENSG00000267149, ENSG00000267179, ENSG00000267299, ENSG00000267396, ENSG00000267416, ENSG00000267552, ENSG00000267561, ENSG00000267750, ENSG00000267751, ENSG00000267986, ENSG00000268080, ENSG00000268163, ENSG00000268266, ENSG00000268784, ENSG00000269580, ENSG00000269939, ENSG00000269968, ENSG00000270136, ENSG00000270177, ENSG00000270604, ENSG00000270982, ENSG00000271040,
ENSG00000271099, ENSG00000271361, ENSG00000271443, ENSG00000271749, ENSG00000271857, ENSG00000271888, ENSG00000272086, ENSG00000272259, ENSG00000272273, ENSG00000272277, ENSG00000272459, ENSG00000272524, ENSG00000272677, ENSG00000272822, ENSG00000272916, ENSG00000272933, ENSG00000272967, ENSG00000273015, ENSG00000273047, ENSG00000273049, ENSG00000273179, ENSG00000273189, ENSG00000273257, ENSG00000273269, ENSG00000273299,
ENSG00000273331, ENSG00000273345, ENSG00000273537, ENSG00000273674, ENSG00000274259, ENSG00000274430, ENSG00000274562, ENSG00000274760, ENSG00000274864, ENSG00000275198, ENSG00000275386, ENSG00000276718, ENSG00000276771, ENSG00000276784, ENSG00000277112, ENSG00000277444, ENSG00000277599, ENSG00000278050, ENSG00000278144, ENSG00000278400, ENSG00000278819, ENSG00000279005, ENSG00000279086, ENSG00000279117, ENSG00000279126,
ENSG00000279164, ENSG00000279259, ENSG00000279363, ENSG00000279407, ENSG00000279430, ENSG00000279466, ENSG00000279491, ENSG00000279565, ENSG00000279569, ENSG00000279588, ENSG00000279613, ENSG00000279708, ENSG00000279713, ENSG00000279744, ENSG00000279758, ENSG00000279791, ENSG00000279799, ENSG00000279821, ENSG00000279886, ENSG00000279901, ENSG00000280129, ENSG00000280194, ENSG00000280239, ENSG00000280247, ENSG00000280331,
ENSG00000280426, ENSG00000280734, ENSG00000280916, ENSG00000281126, ENSG00000281938, ENSG00000282907, ENSG00000283299, ENSG00000283411, ENSG00000283577, ENTPD2, ENTPD6, ENTPD7, EP400P1, EPAS1, EPB41L2, EPB41L4A, EPB41L4B, EPB42, EPC1, EPCIP-AS1, EPHA2, EPHB4, EPHB6, EPIC1, EPM2A,
EPM2AIP1, EPOR, EPRS1, EPS15, ERAL1, ERBB3, ERC1, ERCC1, ERCC5, ERI2, ERLIN2, ERMAP, ERMN, ERVE-5, ESAM, ESAM-AS1, ESPN, ESR2, ESRP1, ESYT1, ESYT3, ETNK2, ETV2, ETV5, ETV6,
EVI5, EVL, EXD3, EXOC2, EXOC3L1, EXOC3L2, EXOG, EXOSC3, EXOSC4, EXOSC6, EXOSC8, EXTL2, EZR, EZR-AS1, F2RL3, FAABTP, FAAP20, FABP5P5, FADS1, FAF1, FAH, FAHD1, FAHD2B, FAM111A-DT, FAM114A1,
FAM114A2, FAM117B, FAM131A, FAM133B, FAM135A, FAM135A-AS1, FAM161A, FAM167A, FAM185A, FAM193B, FAM20B, FAM221B, FAM222A-AS1, FAM222B, FAM227A, FAM227B, FAM228B, FAM229A, FAM47E, FAM47E-STBD1, FAM76B, FAM81A, FAM86B1, FAM86DP, FAN1,
FANK1, FARP1, FARP2, FASTKD3, FASTKD4, FASTKD5, FBF1, FBRS, FBXL13, FBXL17, FBXO2, FBXO31, FBXO34, FBXO34-AS1, FBXO4, FBXO6, FBXW2, FBXW8, FBXW9, FCHO1, FCHSD2, FCRLB, FDX2, FERMT2, FERMT3,
FGD3, FGD4, FGD6, FGF18, FGGY, FHAD1, FHL2, FHOD1, FIGN, FKBP14, FKBP15, FKBP6, FKBP8, FLAD1, FLJ13224, FLJ46284, FLOT1, FLT3LG, FMO5, FN1, FNDC11, FNDC3B, FNIP2, FNTA, FO704657.1,
FOSL1, FOSL2, FOXA1, FOXJ3, FOXK2, FOXN2, FOXN3, FOXP1, FOXP4, FOXP4-AS1, FP565171.1, FPGS, FPGT, FPGT-TNNI3K, FRA10AC1, FRMD4A, FRY, FSAF1, FSCN1, FSIP2, FTCD, FTH1, FTL, FUT4, FUZ,
FXN, FXR1, FZD1, FZD5, G2E3, G3BP2, G6PD, GAB3, GABARAP, GABARAPL1, GABARAPL2, GABPA, GABPB2, GADD45A, GALE, GALNS, GALNT10, GALNT6, GALNT7, GALT, GAMT, GANC, GAPDH, GAREM1, GAS2L1,
GASK1A, GATA1, GATAD2A, GATAD2B, GATC, GBA1, GBE1, GCGR, GCHFR, GCK, GCKR, GCNT3, GCSAML, GCSIR, GDF15, GDF2, GDPD5, GDPGP1, GEMIN6, GEMIN8, GET4, GFAP, GFER, GFI1, GFI1B,
GFM2, GFOD1, GFY, GGA3, GGNBP2, GGT7, GHRL, GIHCG, GIN1, GINS1, GIRGL, GIT1, GIT2, GJA1, GJC2, GLA, GLB1, GLCCI1, GLG1, GLI1, GLI3, GLOD5, GLRX, GLRX2, GLS,
GLT8D1, GLT8D2, GLUD1P3, GLUL, GLYCTK, GLYR1, GMPR, GNA15, GNA15-DT, GNAI2, GNAL, GNAQ, GNB2, GNE, GNG5, GNPAT, GNPNAT1, GOLGA6A, GOLGA8B, GOLPH3, GORASP1, GOT2, GP6, GPALPP1, GPAM,
GPAT3, GPBP1, GPBP1L1, GPCPD1, GPD1, GPER1, GPHA2, GPI, GPKOW, GPN1, GPN2, GPN3, GPNMB, GPR107, GPR137, GPR146, GPR17, GPR35, GPRC5C, GPS2, GPSM1, GRAMD1A, GRAMD2A, GRAP2, GRHL3,
GRHPR, GRID1-AS2, GRIK5, GRIN2A, GRM7, GRN, GRSF1, GSAP, GSE1, GSR, GSTA4, GSTCD, GSTO1, GSTO2, GTF2A1, GTF2A1-AS1, GTF2A2, GTF2F1, GTF2H4, GTF2IP12, GTF2IRD1P1, GTF3C1, GTF3C3, GTF3C5, GTPBP3,
GUCY1B2, GUK1, GULP1, GUSB, GUSBP2, GVQW3, GYPA, GYPB, GYPE, GYS1, H1-10, H1-2, H2AC14, H2AC15, H2AC17, H2AC25, H2AC6, H2AL3, H2AX, H2AZ2-DT, H2BC15, H2BC17, H2BC4, H2BC6, H2BC8,
H2BC9, H3C12, H3C9P, H3P9, H4C11, H4C2, H4C3, H4C4, H4C8, H6PD, HACE1, HADHA, HADHB, HAGH, HARBI1, HAUS6, HAUS7, HAX1, HBP1, HBS1L, HCFC1, HCFC2, HCG18, HDAC1, HDAC10,
HDAC5, HDAC6, HDAC7, HDAC9, HDGF, HEATR6, HEBP2, HECTD3, HELQ, HEMGN, HERC1, HERC3, HES1, HES4, HES5, HEXA, HEXA-AS1, HEXIM1, HEYL, HGD, HHATL, HIBADH, HIC1, HID1, HIF1A,
HIGD2B, HINT3, HIP1R, HIPK1, HIPK1-AS1, HIPK3, HIRA, HISLA, HIVEP1, HJURP, HJV, HK1, HM13, HMBS, HMG20B, HMGA1, HMGB1, HMGCL, HMGCR, HMGCS1, HMGN4, HMGXB3, HMOX2, HNF1A-AS1, HNRNPAB,
HNRNPD, HNRNPDL, HNRNPH2, HNRNPLL, HNRNPUL1, HOMER1, HOMER2, HOOK2, HOTAIRM1, HOXA5, HOXB3, HOXB4, HOXB7, HOXB9, HOXC10, HPCAL1, HPN, HSD17B6, HSD17B7, HSD17B8, HSD3B7, HSP90AA1, HSP90AB1, HSP90B1, HSPA1B,
HSPA6, HSPA9, HSPB1, HSPB6, HSPBP1, HSPD1, HSPE1, HTATIP2, HTR5A, HTRA2, HUS1, HUWE1, HYAL1, IARS2, IBA57, IBA57-DT, IBTK, ICAM2, ID1, ID2, ID2-AS1, IDH1, IDH3G, IER5, IFI16,
IFRD1, IFT38, IFT56, IFT57, IFT70A, IFT70B, IFT81, IGF2BP3, IGFBP4, IGHVII-30-1, IGLV1-47, IGLV1-51, IGLV3-21, IGLVV-66, IGSF23, IKBKG, IKZF4, IL10RA, IL11RA, IL13RA2, IL1R1, IL2RB, IL40, IL6, ILK
